# Acute hemorrhagic leukoencephalitis

Organism: Homo sapiens
Source: Enrichr library Rare Diseases AutoRIF ARCHS4 Predictions
Set type: genes associated with a disease
Resource: https://amp.pharm.mssm.edu/geneshot/

Genes (200):
CYBA TLR2 TLR8 HCLS1 SIGLEC9 HLA-DMA CD74 STAB1 ICAM1 LCP2 WAS CD48 EHD1 LILRB2 ARHGAP30 NRROS RIN3 STAT6 CSF1R VAV1 ADCY7 HCK TYROBP AMPD3 MGAT1
GPSM3 ITGAM PIK3R5 MSC SLC43A3 IFI30 IRF7 IFNGR2 STXBP2 FCGR2C PFKFB3 CD86 CYTH4 FMNL3 PLAUR C3AR1 CTSZ LAPTM5 EMILIN2 TNFAIP2 HLA-DPA1 FGD2 HLA-B PILRA HLA-DPB1
CCR1 FMNL1 TRPV2 MX2 PPM1M C1QC RNF19B ACP5 AOAH CCRL2 SPI1 GRN GNAI2 TOM1 SLC2A6 UNC93B1 IL10RA HLA-DRA TNFSF13 PARVG CTSB SIRPA ARRB2 STX11 LSP1
VASP SIGLEC1 NFKB2 IRF1 LILRB4 LILRB3 CYTH1 CD14 C5AR1 LILRB5 NCF1 GM2A RASSF5 PIK3AP1 DHX58 SLC43A2 CAPG GMIP LITAF NINJ1 MAN2B1 TNIP1 TNFRSF1B OAS2 SH3BP1
ARAP1 CTSS CD163 CD84 TNFRSF14 CYBB PSAP NPL RAB7B IRF5 C1QA PARP12 GBP2 FERMT3 PLEKHO1 CTSH TRAF1 SBNO2 LILRB1 MYO1G NFKB1 GPR132 ADA2 RHBDF2 TCIRG1
OSCAR HLA-DRB1 NOD2 PLEKHO2 RELB GPR84 SLAMF7 VSIG4 IRF9 RPS6KA1 PARP10 ADPRH FTL HLA-DMB SLC15A3 ADGRE2 NFKBIE CD68 STAT5A CCR5 CREG1 PPP1R18 CD40 MPEG1 LYN
SQOR NCF1C CD53 DOCK2 PRKCD ITGAX FCGR2B TFEB PTPN6 TICAM1 TNFAIP8 TYMP ADORA2A OGFR HLA-E LAP3 LGALS9 ZC3H12A PLCB2 THEMIS2 TPP1 AIF1 CD274 TAP1 NCKAP1L
OAS1 NLRC5 RAPGEF1 ARHGAP31 RASSF4 CD4 WIPF1 LGMN MYO9B SAMHD1 FCER1G CH507-9B2.1 RHOG TBXAS1 BCL3 NCF2 IL1RN PARP14 CHST11 IFI35 MS4A7 SLCO2B1 LCP1 FCGRT MMP19
